Organism: Rattus norvegicus
Source: Gene Ontology annotations
Aspect: biological process
Evidence codes: ISO sequence orthology; ISS sequence or structural similarity

Genes annotated directly (1):
- Alox12 (arachidonate 12-lipoxygenase, 12S type): involved in, ISS; ISO

GO term: lipoxin B4 biosynthetic process
The chemical reactions and pathways resulting in the formation of lipoxin B4. Lipoxin B4 is a C20 hydroxy fatty acid having (5S)-, (14R)- and (15S)-hydroxy groups as well as (6E)- (8Z)-, (10E)- and (12E)-double bonds.
Identifier: GO:2001306
Synonyms: lipoxin B4 anabolism; lipoxin B4 biosynthesis; lipoxin B4 formation; lipoxin B4 synthesis; LXB4 anabolism; LXB4 biosynthesis
Parent terms: is a unsaturated fatty acid biosynthetic process; is a long-chain fatty acid biosynthetic process; is a lipoxin biosynthetic process; is a lipoxin B4 metabolic process
